GO term: negative regulation of cardiac muscle hypertrophy
Species: Gallus gallus
Database: Gene Ontology annotations
Description: Any process that decreases the rate, frequency or extent of the enlargement or overgrowth of all or part of the heart due to an increase in size (not length) of individual cardiac muscle fibers, without cell division.
Identifier: GO:0010614
Parent terms: is a regulation of cardiac muscle hypertrophy; is a negative regulation of muscle hypertrophy
Regulates: negatively regulates cardiac muscle hypertrophy
Child terms with annotated genes: negative regulation of cardiac muscle hypertrophy in response to stress (1)
Aspect: biological process
Evidence codes: IEA electronic annotation

Genes annotated directly: involved in, IEA (5):
- GATA5 (GATA binding protein 5)
- P2RX4 (purinergic receptor P2X 4)
- CAV3 (caveolin 3)
- NOTCH1 (notch 1)
- BMP10 (bone morphogenetic protein 10)

Further genes annotated to more specific terms (1):
ATP2B4
